Organism: Homo sapiens
Source: Harmonizome dataset GeneRIF Biological Term Annotations
Set type: biological term
Association: gene-biological term associations from literature-supported statements describing functions of genes
Measurement: association by literature curation

Genes (7):
GCH1, GCHFR, MTHFD1, MTHFR, MTR, SNCA, TH

Gene set: cyclohydrolase
